Gene set: MAGED4
Species: Homo sapiens
Database: Harmonizome dataset Pathway Commons Protein-Protein Interactions
Description: melanoma antigen family D4.  (NCBI Entrez Gene Database, 728239)
Link: http://www.ncbi.nlm.nih.gov/gene/728239
Set type: interacting protein
Association: protein-protein associations from low-throughput or high-throughput protein-protein interaction data
Measurement: association by data aggregation

Genes (56):
- MIOS (meiosis regulator for oocyte development)
- PRKD3 (protein kinase D3)
- POLA2 (DNA polymerase alpha 2, accessory subunit)
- POLR3B (RNA polymerase III subunit B)
- NUP98 (nucleoporin 98 and 96 precursor)
- NUP188 (nucleoporin 188)
- SF3A3 (splicing factor 3a subunit 3)
- WDR75 (WD repeat domain 75)
- WDR59 (WD repeat domain 59)
- SF3A2 (splicing factor 3a subunit 2)
- WDR24 (WD repeat domain 24)
- UBC (ubiquitin C)
- NUP62 (nucleoporin 62)
- AGGF1 (angiogenic factor with G-patch and FHA domains 1)
- PABIR2 (PABIR family member 2)
- FAF1 (Fas associated factor 1)
- MAP1B (microtubule associated protein 1B)
- POLR3H (RNA polymerase III subunit H)
- POLA1 (DNA polymerase alpha 1, catalytic subunit)
- SEH1L (SEH1 like nucleoporin)
- CHM (CHM Rab escort protein)
- USP9X (ubiquitin specific peptidase 9 X-linked)
- NUP88 (nucleoporin 88)
- COPS6 (COP9 signalosome subunit 6)
- TRIM27 (tripartite motif containing 27)
- PHYHIP (phytanoyl-CoA 2-hydroxylase interacting protein)
- DDX19B (DEAD-box helicase 19B)
- POLR3E (RNA polymerase III subunit E)
- UFD1 (ubiquitin recognition factor in ER associated degradation 1)
- NUP42 (nucleoporin 42)
- PRIM2 (DNA primase subunit 2)
- TJP2 (tight junction protein 2)
- PRKD2 (protein kinase D2)
- HSP90B1 (heat shock protein 90 beta family member 1)
- MPST (mercaptopyruvate sulfurtransferase)
- WDR26 (WD repeat domain 26)
- NUP214 (nucleoporin 214)
- TJP1 (tight junction protein 1)
- SART1 (spliceosome associated factor 1, recruiter of U4/U6.U5 tri-snRNP)
- NSMCE4A (NSE4A component of SMC5/6 complex)
- POLR3A (RNA polymerase III subunit A)
- CS (citrate synthase)
- UBD (ubiquitin like modifier D)
- COPS8 (COP9 signalosome subunit 8)
- SF3A1 (splicing factor 3a subunit 1)
- ARMC8 (armadillo repeat containing 8)
- MAPK8IP2 (mitogen-activated protein kinase 8 interacting protein 2)
- NRF1 (nuclear respiratory factor 1)
- ATE1 (arginyltransferase 1)
- RBM8A (RNA binding motif protein 8A)
- NUP93 (nucleoporin 93)
- PRIM1 (DNA primase subunit 1)
- SMU1 (SMU1 DNA replication regulator and spliceosomal factor)
- EID3 (EP300 interacting inhibitor of differentiation 3)
- MYCBP2 (MYC binding protein 2)
- RAE1 (ribonucleic acid export 1)
